deferoxamine
Homo sapiens, DSigDB

Evidence: approved drug, PubChem bioassay activity

Targets (5):
- HIF1A (hypoxia inducible factor 1 subunit alpha): EC50 17.8 uM
- MMP12 (matrix metallopeptidase 12)
- MMP2 (matrix metallopeptidase 2)
- SENP8 (SUMO peptidase family member, NEDD8 specific)
- TDP1 (tyrosyl-DNA phosphodiesterase 1): Potency 11.5821 uM; Potency 20.5962 uM
